Organism: Escherichia coli K-12
Source: Gene Ontology annotations
Aspect: biological process
Evidence codes: IBA biological aspect of ancestor; IEA electronic annotation

Genes annotated directly (2):
- caiT (L-carnitine:gamma-butyrobetaine antiporter): involved in, IEA
- proW (glycine betaine ABC transporter membrane subunit ProW): involved in, IBA

GO term: carnitine transmembrane transport
The directed movement of carnitine across a membrane.
Identifier: GO:1902603
Parent terms: is a carnitine transport; is a transmembrane transport
Child terms with annotated genes: (R)-carnitine transmembrane transport (1)
